# GUGCAAA

Organism: Gallus gallus
Source: miEAA, miRBase Seed family mature

microRNAs (3):
- gga-miR-19a-3p
- gga-miR-12236-3p
- gga-miR-19b-3p
